Compound: PD170025
Species: Homo sapiens
Database: Probes & Drugs

Targets (4):
- BTK (Bruton tyrosine kinase): cellular pActivity 7.58
- EGFR (epidermal growth factor receptor): cellular pActivity 8.06
- ITK (IL2 inducible T cell kinase): covalent; biochemical pActivity 8.89; cellular pActivity 8.89
- JAK3 (Janus kinase 3): cellular pActivity 8.92
